UDP-alpha-D-glucose metabolic process
Arabidopsis thaliana, Gene Ontology annotations

The chemical reactions and pathways involving UDP-alpha-D-glucose, a substance composed of alpha-D-glucose in glycosidic linkage with uridine diphosphate.

Identifier: GO:0006011
Synonyms: UDP-glucose metabolism
Parent terms: is a nucleotide-sugar metabolic process
Child terms with annotated genes: UDP-glucosylation (2)
Aspect: biological process
Evidence codes: IBA biological aspect of ancestor; IDA direct assay; IEA electronic annotation

Genes annotated directly (5):
- UGP1 (UDP-GLUCOSE PYROPHOSPHORYLASE 1): involved in, IEA; IBA
- USP (UDP-sugar pyrophosphorylase): acts upstream of or within, IDA PMID:16757173
- GlcNAc1pUT2 (N-acetylglucosamine-1-phosphate uridylyltransferase 2): acts upstream of or within, IDA PMID:20557289
- UGP3 (UDP-glucose pyrophosphorylase 3): involved in, IDA PMID:19286968
- UGP2 (UDP-glucose pyrophosphorylase 2): involved in, IEA; IBA

Further genes annotated to more specific terms (2):
EBS1, UGT76B1
